Organism: Saccharomyces cerevisiae S288C
Source: Alliance of Genome Resources disease annotations
Evidence codes: IEA electronic annotation

Associated genes (1):
- FOX2 (bifunctional hydroxyacyl-CoA dehydrogenase/enoyl-CoA hydratase FOX2): implicated via orthology, IEA based on HSD17B4 (Hsa)

Disease: Stiff-Person syndrome
A movement disease that is of unknown etiology characterized by progressive rigidity.
Identifier: DOID:13366
Synonyms: congenital stiff-man syndrome; congenital stiff-person syndrome; familial startle disease; hereditary hyperekplexia; Moersch Woltmann Syndrome; SPS
Parent terms: is a hyperekplexia; is a syndrome; is a spinal cord disease; is a autoimmune disease of the nervous system; is a movement disease
